Transcription factor: Klf5 (Kruppel-like transcription factor 5)
Organism: Mus musculus
Source: UniBind robust binding sites (part 2 of 6)
Method: ChIP-seq peaks with a well-placed motif match, within 1000 bases of a transcription start site; from most of the collection's experiments

Genes with a site, most supported first, continued:
Gm47012, Dnajb9, Mir5627, Pnpla8, Gm47096, Stxbp6, Foxg1, G2e3, Coch, Strn3, Heatr5a, Dtd2, 1700031P21Rik, ENSMUSG00000064663, Gm47552, Sptssa, Eapp, ENSMUSG00000096349, Snx6, Cfl2, ENSMUSG00000113209, Nfkbia, Brms1l, Mbip, Nkx2-1,
Nkx2-9, Mipol1, Prps1l3, Sec23a, Gm22973, Trappc6b, Mia2, Gm527, Togaram1, Prpf39, Mis18bp1, Gm31447, Mgat2, Rpl36al, Pole2, Gm47545, Klhdc2, Arf6, ENSMUSG00000052673, Vcpkmt, Sos2, L2hgdh, Dmac2l, Cdkl1, ENSMUSG00000020992,
Atl1, Map4k5, Sav1, Nin, Pygl, F730035M05Rik, Tmx1, Frmd6, ENSMUSG00000113900, Actr10, Psma3, Arid4a, 3110056K07Rik, Timm9, 2700049A03Rik, Dact1, ENSMUSG00000114028, Daam1, Gpr135, Dhrs7l, Dhrs7, Gm48143, Ppm1a, 4930447C04Rik, Six1,
Six4, Mnat1, Gm33929, Cdc50b, Prkch, Hif1a, ENSMUSG00000087700, Snapc1, Ppp2r5e, Wdr89, Syne2, Mthfd1, Gm47525, Akap5, Zbtb1, Zbtb25, Hspa2, 4930426I24Rik, Ppp1r36, Mir5135, Plekhg3, AI463170, Sptb, Churc1, Rab15,
Gm35041, Fut8, ENSMUSG00000112150, Gphn, Gm48226, Pals1, Atp6v1d, Eif2s1, Plek2, Tmem229b, Plekhh1, Arg2, Vti1b, Rdh11, Gm47752, Zfp36l1, ENSMUSG00000112545, ENSMUSG00000097729, Gm47766, Actn1, Gm30025, Dcaf5, Exd2, ENSMUSG00000044062, Plekhd1,
1700052I22Rik, Srsf5, ENSMUSG00000112880, Smoc1, Ttc9, Pcnx1, Sipa1l1, Gm48242, Dpf3, Dcaf4, Zfyve1, Rbm25, Psen1, Gm47681, Numb, Riox1, Gm26571, Pnma1, Mideas, Gm47447, Zfp410, Gm47484, Entpd5, Bbof1, Rnf113a2,
Aldh6a1, Lin52, Abcd4, Vrtn, Syndig1l, Isca2, Npc2, Ltbp2, Ylpm1, Dlst, Eif2b2, Mlh3, Zc2hc1c, Acyp1, Nek9, Tmed10, Gm47819, Fos, Jdp2, Gm47863, Flvcr2, Ttll5, Erg28, Ift43, Gpatch2l,
Irf2bpl, Tmem63c, Ngb, Gstz1, Pomt2, Tmed8, Samd15, Sptlc2, Gtf2a1, ENSMUSG00000086689, Gm8378, Flrt2, Galc, Gm47439, Kcnk10, Spata7, Ptpn21, Zc3h14, Eml5, Ttc8, Gm47139, Foxn3, Gm26839, 1700064M15Rik, Efcab11,
Calm1, Gm48383, Ttc7b, Rps6ka5, Gpr68, Ccdc88c, Ppp4r3a, D130020L05Rik, Tc2n, Atxn3, Cpsf2, Ndufb1, Rin3, Lgmn, Chga, Itpk1, Btbd7, Unc79, Prima1, Fam181a, Gm29508, Otub2, Ppp4r4, Gsc, ENSMUSG00000114826,
Dicer1, Clmn, Syne3, Tcl1, Tunar, D430019H16Rik, ENSMUSG00000113535, Atg2b, Gskip, Ak7, Papola, Vrk1, Gm32635, 1700121N20Rik, Bcl11b, Ccdc85c, Hhipl1, ENSMUSG00000097847, Cyp46a1, Eml1, Evl, Degs2, Yy1, Gm34220, Slc25a29,
Dio3, Mir1247, Dio3os, Gm19605, Dync1h1, Gm35558, Wdr20, Gm26912, Tecpr2, Cinp, Rcor1, Gm266, Trmt61a, Coa8, Bag5, Zfyve21, Xrcc3, Ppp1r13b, Aspg, Kif26a, Tmem179, Siva1, Zbtb42, Cep170b, Clba1,
Jag2, Nudt14, Btbd6, Brf1, 9230104M06Rik, Pacs2, Crip2, Tedc1, ENSMUSG00000102301, Zfp386, Vipr2, Ncapg2, D430020J02Rik, Ptprn2, Cdca7l, D230030E09Rik, Sp8, Itgb8, ENSMUSG00000096107, 2810429I04Rik, Gdi2, Net1, ENSMUSG00000053499, Gm35413, Pitrm1,
Idi1, Gm48574, Gtpbp4, Dip2c, Actn2, Lgals8, Edaradd, Ero1b, Lyst, Tbce, Ggps1, Arid4b, Hecw1, Psma2, Mrpl32, AW209491, Gli3, ENSMUSG00000097806, Cdk13, Rala, ENSMUSG00000113528, Yae1d1, Gm48778, Amph, Stard3nl,
Gm42683, Trim27, Zkscan3, Nkapl, H4c12, H3c11, Zfp184, Gm11280, Prss16, H4c9, Gm11314, Zfp322a, Abt1, ENSMUSG00000113440, H4c8, Gm11335, H3c8, H4c4, H2bc6, H1f4, ENSMUSG00000080741, H4c3, H1f2, H4c2, ENSMUSG00000075029,
H4c1, H3c1, Scgn, Carmil1, ENSMUSG00000085603, Gmnn, Acot13, Tdp2, Dcdc2a, 2610307P16Rik, Gm34639, E2f3, Mboat1, Agtr1a, Uqcrfs1, Dusp22, Foxf2, 1700018A04Rik, ENSMUSG00000098266, Gmds, ENSMUSG00000113965, Serpinb9b, Serpinb6c, Serpinb6a, 1110046J04Rik,
Nqo2, Ripk1, Bphl, Tubb2a, Psmg4, Slc22a23, Pxdc1, Gm15908, Prpf4b, ENSMUSG00000113170, Eci2, Cdyl, Rpp40, Gm48746, Fars2, Lyrm4, Nrn1, Gm29458, Gm47732, ENSMUSG00000100022, Rreb1, Ssr1, Riok1, Cage1, Dsp,
ENSMUSG00000103789, Bmp6, Txndc5, ENSMUSG00000114638, Bloc1s5, Gm47400, Eef1e1, Gm47509, Slc35b3, ENSMUSG00000096932, ENSMUSG00000114491, Gm9979, Gm47061, Tfap2a, Gcnt2, ENSMUSG00000114662, Tmem14c, Mak, Elovl2, Smim13, Tmem170b, ENSMUSG00000100071, Hivep1, Edn1, Phactr1,
Tbc1d7, Gfod1, Sirt5, Nol7, Mcur1, Rnf182, Gm33195, Gm5083, Jarid2, Dtnbp1, Mylip, Gmpr, Fam8a1, Gm48325, Nhlrc1, Tpmt, Kdm1b, Dek, ENSMUSG00000114681, Id4, Barx1, Fam120a, Wnk2, Ninj1, Card19,
Susd3, Bicd2, Ippk, Cenpp, Nol8, Iars1, Fbxw17, Spin1, Nxnl2, ENSMUSG00000091383, ENSMUSG00000106200, S1pr3, Cks2, Secisbp2, Sema4d, Gadd45g, Diras2, Syk, Nfil3, Ror2, Sptlc1, Gm43262, Hrh2, Simc1, Arl10,
Higd2a, Nop16, Cltb, Faf2, Sncb, Tspan17, Unc5a, Uimc1, Zfp346, Fgfr4, Rab24, Lman2, Prr7, Dbn1, Pdlim7, Ddx41, ENSMUSG00000114633, Fam193b, Tmed9, B4galt7, Caml, Ddx46, Txndc15, Pitx1, Macroh2a1,
Neurog1, Cxcl14, Fbxl21, Tgfbi, Smad5, ENSMUSG00000098614, ENSMUSG00000098732, ENSMUSG00000098328, Hnrnpa0, ENSMUSG00000097399, Mir6369, Kif27, Qng1, Hnrnpk, Rmi1, ENSMUSG00000021557, ENSMUSG00000114526, Golm1, Spata31d1a, Spata31d1b, Spata31d1d, 4930528D03Rik, Gas1, Gm48795, Gm47585,
Gm47602, Fancc, Ptch1, ENSMUSG00000102282, Slc35d2, Habp4, Prxl2c, Gm53045, Slc71a2, Gm40983, ENSMUSG00000114327, Ptdss1, Mterf3, Zfp708, Gm28557, Zfp729a, ENSMUSG00000114923, Zfp85, Zfp273, Fastkd3, Mtrr, Cfap90, Adcy2, ENSMUSG00000113121, Tent4a,
Srd5a1, Nsun2, Irx2, ENSMUSG00000093587, Lpcat1, Clptm1l, Tert, Nkd2, Trip13, Brd9, Tppp, Gm15912, Cep72, Slc9a3, Ahrr, Pdcd6, Sdha, Ccdc127, ENSMUSG00000112964, Zfp825, Gm49763, Gm47467, Gm47469, Cast, Ell2,
ENSMUSG00000114125, Rhobtb3, Rfesd, Gpr150, Arsk, Skic3, Mctp1, Arb2a, Nr2f1os, Arrdc3, ENSMUSG00000089827, 9330111N05Rik, Gm4211, Adgrv1, Lysmd3, Polr3g, Mblac2, Cetn3, ENSMUSG00000097793, ENSMUSG00000050334, Tmem161b, A230107N01Rik, LOC118568041, Ccnh, Rasa1,
ENSMUSG00000089940, Vcan, Tmem167, Xrcc4, Rps23, Atg10, Ssbp2, Rasgrf2, Msh3, Dhfr, Zfyve16, Serinc5, Thbs4, Mtx3, Homer1, Jmy, Dmgdh, Bhmt2, Gm15620, Lhfpl2, Scamp1, Ap3b1, Gm9776, Gm48287, Gm32351,
Tbca, Otp, Wdr41, Pde8b, Zbed3, F2r, Iqgap2, Sv2c, Polk, Gcnt4, Fam169a, Hexb, ENSMUSG00000097932, Ankra2, Utp15, Gm29501, Tnpo1, ENSMUSG00000089488, Gm807, Ptcd2, Mrps27, Cartpt, Ocln, Marveld2, Rad17,
ENSMUSG00000052293, ENSMUSG00000078941, Cdk7, Ccnb1, Slc30a5, Pik3r1, Mast4, Srek1, Erbin, Nln, Sgtb, Trappc13, Trim23, Shld3, Ppwd1, Cenpk, Rnf180, Dimt1, Kif2a, 3830408C21Rik, AI197445, Smim15, Elovl7, Depdc1b, ENSMUSG00000090358,
Pde4d, Mir1904, Gm15286, Mier3, Gm15287, Map3k1, Gm37427, Ankrd55, ENSMUSG00000114656, Plpp1, Ccno, Mir449c, Cdc20b, Cspg4b, Snx18, Arl15, Fst, Gm47040, Mocs2, Itga2, Pelo, Gm10734, Emb, Gm17509, Hcn1,
Fgf10, ENSMUSG00000086709, 4833420G17Rik, Zbtb35, Flnb, Abhd6, Rpp14, Pxk, Pdhb, Kctd6, Cfap20dc, 4930455B14Rik, Ptprg, Cep15, Gm49355, Cadps, Atxn7, Slc4a7, Lrrc3b, B230110C06Rik, Ngly1, Oxsm, Top2b, Ube2e1, Nid2,
Rtraf, Gng2, Kcnk5, Ecd, Fam149b, Dnajc9, Mrps16, Usp54, ENSMUSG00000099966, Synpo2l, Sec24c, Pofut4, Chchd1, ENSMUSG00000097577, Zswim8, Ndst2, Camk2g, Gm30108, Ap3m1, Adk, Kat6b, Vdac2, A430057M04Rik, Zfp503, C130012C08Rik,
Dlg5, Polr3a, Gm26660, Gm32307, Zmiz1, Gm47920, Ppif, Zcchc24, Anxa11, Arf4, ENSMUSG00000090861, Pde12, ENSMUSG00000096052, Mir7672, Appl1, Il17rd, Arhgef3, Tasor, Ccdc66, Wnt5a, ENSMUSG00000097002, Gm48005, Selenok, Actr8, Il17rb,
Chdh, Prkcd, Rft1, Sfmbt1, Stimate, Nek4, Glt8d1, Spcs1, Pbrm1, Gnl3, Uqcc5, Nisch, Bap1, Phf7, Capn7, Sh3bp5, Eaf1, Mettl6, Hacl1, Btd, Gm49387, Ankrd28, Ncoa4, Ogdhl, Ercc6,
Arhgap22, Mapk8, Gdf10, Gprin2, Glud1, Shld2, Bmpr1a, Gm49024, Wapl, ENSMUSG00000115007, Grid1, Cdhr1, Ghitm, Gm2791, Tspan14, Prxl2a, Ero1a, Styx, Gnpnat1, Gm15222, Wdhd1, Socs4, Gm49150, Ktn1, Naa30,
Tep1, Gm26782, Arhgef40, Zfp219, Gm49256, Lrp10, ENSMUSG00000115767, Rnf212b, Ppp1r3e, Bcl2l2, Gm20521, Zfhx2, Dcaf11, ENSMUSG00000053588, Irf9, Gmpr2, Nedd8, Dhrs1, Nop9, Nynrin, Atp12a, Cpap, Parp4, Il17d, Ska3,
Mrpl57, Zdhhc20, Cdadc1, Spata13, Spryd7, Trim13, ENSMUSG00000097997, ENSMUSG00000098626, Dleu7, Fam124a, Tdh, Xkr6, Pinx1, Sox7, Rp1l1, Mir124a-1hg, Mir124a-1, Mir3078, Kif13b, Hmbox1, Ints9, ENSMUSG00000114658, Zfp395, Gm48449, Elp3,
Esco2, Ptk2b, Trim35, 1700001G11Rik, Dpysl2, Gm5464, Pnma2, Chmp7, Tnfrsf10b, Slc39a14, Polr3d, Mir320, Dmtn, Itm2b, Lrch1, Zc3h13, Gtf2f2, Tsc22d1, Akap11, Dgkh, Rgcc, Naa16, Wbp4, Elf1, Tdrd3,
Klf5, Klf12, Tbc1d4, Commd6, Mir5130, Kctd12, Cln5, Fbxl3, Mycbp2, Slain1, ENSMUSG00000093192, Gm48970, Spry2, Trim52, Slitrk5, Tgds, Sox21, Sox21os1, Abcc4, Dzip1, Hs6st3, Mbnl2, Ipo5, Farp1, Stk24,
Dock9, Ubac2, ENSMUSG00000102112, Timm8a2, Tm9sf2, ENSMUSG00000085615, Clybl, ENSMUSG00000095311, Zic5, ENSMUSG00000075465, Pcca, Ggact, 4930594M22Rik, Tmtc4, Nalcn, Selenop, Ghr, Plcxd3, Rpl37, Prkaa1, Ttc33, ENSMUSG00000087532, Dab2, Rictor, Osmr,
Lifr, Egflam, Gm16029, Gdnf, Cplane1, Nadk2, Lmbrd2, Skp2, Prlr, Dnajc21, Rai14, 4930556M19Rik, Amacr, Npr3, Gm5144, Sub1, Zfr, Mtmr12, Golph3, 1810049J17Rik, Drosha, 6030458C11Rik, Cdh6, Cdh10, ENSMUSG00000084873,
Zfp622, Marchf11, Fbxl7, Otulin, Otulinl, Trio, Gm19883, Dap, Ankrd33b, Gm49300, Ropn1l, Gm49208, Marchf6, Cct5, Atpsckmt, Sema5a, Snhg18, Tspyl5, Mtdh, Matn2, Kcns2, Stk3, Osr2, Vps13b, Rgs22,
Fbxo43, Polr2k, Gm34150, Ankrd46, Gm41300, Gm34529, Zfp706, Gm26766, Gm16137, Ncald, Rrm2b, ENSMUSG00000115249, Gm22353, Ubr5, ENSMUSG00000096567, ENSMUSG00000115525, Gm35248, Atp6v1c1, Fzd6, ENSMUSG00000097875, Cthrc1, Rims2, Zfpm2, Emc2, Gm10373,
Tmem74, Eny2, Nudcd1, Sybu, Trps1, Eif3h, Utp23, Rad21, Gm48926, Aard, Mal2, Ccn3, Taf2, Mtbp, Mrpl13, Has2, Tbc1d31, 9130401M01Rik, Zhx1, Gm29394, Atad2, Ntaq1, Fam91a1, Tmem65, Rnf139,
Gm49356, Zfp572, Sqle, Washc5, Nsmce2, Trib1, Gm2682, Lratd2, ENSMUSG00000097493, Gm37947, Myc, Pvt1, ENSMUSG00000098998, ENSMUSG00000098308, Asap1, Efr3a, Kcnq3, Gm27242, Phf20l1, St3gal1, Chrac1, Ptk2, Gm49066, Dennd3, ENSMUSG00000099958,
Gpr20, Ptp4a3, 4933427E11Rik, Jrk, Them6, Lynx1, Gm17189, Ly6e, Ly6h, Zfp41, ENSMUSG00000099034, Top1mt, Gsdmd, Naprt, Eef1d, Tigd5, Pycr3, Gfus, Zfp623, Zfp707, ENSMUSG00000116120, Scrib, Nrbp2, ENSMUSG00000088128, Mir3079,
Smpd5, Oplah, Exosc4, Gpaa1, Cyc1, Hgh1, Hsf1, Bop1, Dgat1, Scrt1, Catsperq, Fbxl6, Slc52a2, Adck5, Cpsf1, Slc39a4, Tonsl, Zftraf1, Kifc2, Foxh1, Ppp1r16a, Gpt, Slc33a2, Lrrc14, Recql4,
Lrrc24, C030006K11Rik, Zfp251, Zfp7, Gm49527, Rpl8, Zfp647, 1110038F14Rik, Gm35933, Rbfox2, Txn2, Foxred2, Eif3d, Ift27, Gm49694, Tst, Mpst, Kctd17, Gm36738, Elfn2, Sh3bp1, Gm49510, Nol12, Triobp, Gm10865,
H1f0, Gm49544, Gcat, Galr3, Ankrd54, Eif3l, Micall1, Polr2f, 1700088E04Rik, Gm10863, Pick1, Gm49486, Maff, Csnk1e, Kcnj4, Ddx17, Dmc1, Cby1, Fam227a, Tomm22, Josd1, Dnal4, Nptxr, Apobec3, ENSMUSG00000116125,
Pdgfb, Rpl3, ENSMUSG00000105167, Syngr1, Tab1, Mgat3, Gm8375, Grap2, Mrtfa, 4930483J18Rik, Slc25a17, Xpnpep3, St13, Ep300, ENSMUSG00000080527, L3mbtl2, Zc3h7b, Polr3h, Pmm1, Snu13, Mei1, Ccdc134, Shisa8, Tnfrsf13c, Wbp2nl,
Pheta2, Ndufa6, ENSMUSG00000098745, ENSMUSG00000115931, ENSMUSG00000098901, ENSMUSG00000116219, Gm20324, Serhl, Rrp7a, Cyb5r3, Gm49463, ENSMUSG00000116338, Arfgap3, ENSMUSG00000075511, Bik, Mcat, Sult4a1, Pnpla3, Mir6392, Parvg, Shisal1, Rtl6, Prr5, Arhgap8, Gm20556,
Phf21b, Nup50, 5031439G07Rik, Siral2, Fbln1, Atxn10, Wnt7b, AU022754, Gm49539, Ppara, Cdpf1, Ttc38, Gtse1, Celsr1, Gramd4, ENSMUSG00000086424, Cerk, Tbc1d22a, Brd1, ENSMUSG00000093394, Ttll8, Mov10l1, Panx2, Trabd, 1810021B22Rik,
Hdac10, Mapk12, Mapk11, Ppp6r2, Sbf1, Ncaph2, Lmf2, Cpt1b, Chkb, ENSMUSG00000079242, Gm44502, Mapk8ip2, C230037L18Rik, Shank3, Rabl2, Cpne8, Lrrk2, Cntn1, ENSMUSG00000109770, Gxylt1, Prickle1, Pus7l, Irak4, Twf1, Tmem117,
Ano6, ENSMUSG00000097643, 4833422M21Rik, Arid2, Scaf11, Gm41392, Slc38a1, Slc38a4, Pced1b, Amigo2, ENSMUSG00000087397, Rapgef3, Slc48a1, Hdac7, Vdr, Tmem106c, Pfkm, Senp1, ENSMUSG00000097150, Asb8, Ccdc184, Zfp641, Cacnb3, Fkbp11, Arf3,
Wnt10b, ENSMUSG00000097414, Kmt2d, Gm49437, ENSMUSG00000116506, Rhebl1, Dhh, ENSMUSG00000116223, Tuba1c, C1ql4, Dnajc22, Spats2, Kcnh3, Gm49458, Prpf40b, Fmnl3, Tmbim6, Nckap5l, Bcdin3d, Racgap1, Cox14, Cers5, Lima1, Gm49494, Dip2b,
Atf1, Tmt1a, Letmd1, ENSMUSG00000097827, Csrnp2, Tfcp2, Pou6f1, Gm49492, Dazap2, ENSMUSG00000097093, Smagp, Bin2, Galnt6, Slc4a8, Scn8a, Tmdd1, Fignl2, Acvrl1, Acvr1b, Tamalin, A330009N23Rik, Nr4a1, Gm49499, Krt80, Krt7,
Gm671, Krt79, Gm36026, Krt8, Krt18, Eif4b, Tns2, Soat2, Csad, Zfp740, Rarg, Gm9918, Slc61a1, Sp1, Amhr2, Prr13, Map3k12, Tarbp2, Atp5mc2, Mir688, Hoxc12, Hoxc8, Mir615, Cbx5, Nfe2,
Zfp385a, Gtsf1, Pde1b, Ppp1r1a, Zfp597, Naa60, Gm20695, Nlrc3, Crebbp, Adcy9, Glis2, Pam16, Coro7, Dnaja3, Cdip1, Ubald1, Mgrn1, Nudt16l1, Gm16861, Anks3, Dnaaf8, Rogdi, Glyr1, Ubn1, Ppl,
Nagpa, Eef2kmt, Mettl22, Abat, Usp7, ENSMUSG00000087982, Grin2a, Emp2, Nubp1, Tvp23a, Dexi, Socs1, Rmi2, Litaf, Snn, Txndc11, ENSMUSG00000076258, Zc3h7a, Rsl1d1, 2610020C07Rik, Gspt1, Mir1945, Snx29, Gm25276, Parn,
Bfar, Pphln1-ps1, Pla2g10, Pla2g10os, Gm49432, A930007A09Rik, Rrn3, Ntan1, ENSMUSG00000099314, Mpv17l, Pdxdc1, Bmerb1, Ifitm7, Nde1, Cep20, Abcc1, Mzt2, Cebpd, Spidr, Pkp2, Yars2, Fgd4, Spag6l, Top3b, Ppm1f,
Mapk1, Ypel1, Sdf2l1, Ccdc116, Ydjc, Rimbp3, Hic2, Gm49573, Tmem191, Snap29, Pi4ka, Thap7, Gm49785, Smpd4, Ccdc74a, Med15, Comt, Txnrd2, B3gnt5, Klhl24, Yeats2, Map6d1, ENSMUSG00000116913, Abcc5, Eif2b5,
Dvl3, Gm16618, Abcf3, Gm15760, Vwa5b2, Gm49748, Alg3, Eef1akmt4, Eef1ece2, Ece2, Psmd2, Eif4g1, Fam131a, Thpo, Chrd, Ephb3, Mir7680, Magef1, Vps8, 2510009E07Rik, Ehhadh, Map3k13, 1300002E11Rik, Tmem41a, Igf2bp2,
Mir8095, Dgkg, Gm30505, ENSMUSG00000116625, St6gal1, BC106179, Ccdc50, Fgf12, Mb21d2, Opa1, Gm26569, 9030404E10Rik, ENSMUSG00000097621, Lrrc15, Atp13a3, Tmem44, Fam43a, Xxylt1, Acap2, Ppp1r2, ENSMUSG00000116617, Bdh1, Gm15743, Dlg1, Meltf,
Pigz, Gm49731, Senp5, Pak2, Pigx, Cep19, Nrros, Wdr53, Fbxo45, Rnf168, Ubxn7, Pcyt1a, Tfrc, Tnk2, Rubcn, Fyttd1, Lrch3, Iqcg, Rpl35a, Lmln, Osbpl11, Snx4, 1700007L15Rik, Zfp148, Slc12a8,
Heg1, Itgb5, Kalrn, Ccdc14, Adcy5, Sec22a, Pdia5, Slc49a4, Hspbap1, Gm49730, Ildr1, Eaf2, Polq, Rabl3, Gtf2e1, Ndufb4, Fstl1, Gsk3b, Cox17, ENSMUSG00000095464, Adprh, ENSMUSG00000097576, Cd80, Poglut1, Tmem39a,
Arhgap31, B4galt4, Igsf11, 4932412D23Rik, Ccdc191, Qtrt2, Zdhhc23, Naa50, Atp6v1a, Usf3, Spice1, Cfap44, Rmp64, Gtpbp8, BC016579, Abhd10, Phldb2, Plcxd2, Nectin3, Dppa4, Dppa2, Morc1, Cip2a, Dzip3, Ift57,
Cd47, Bbx, ENSMUSG00000022639, Nxpe3, Rpl24, Gm28037, Zbtb11, ENSMUSG00000102101, Pcnp, Trmt10c, Senp7, Tfg, Tomm70a, Nit2, ENSMUSG00000097876, Tbc1d23, Cmss1, Col8a1, Dcbld2, ENSMUSG00000086827, St3gal6, Cpox, Cldnd1, Riox2, Arl6,
4930547E14Rik, Nsun3, Pros1, Gbe1, Usp25, Cxadr, Gm49604, D16Ertd472e, Jam2, App, Gm2541, Adamts1, Hemk2, Ltn1, Usp16, Tiam1, Gm49704, Sod1, Scaf4, Hunk, Mis18a, Urb1, Eva1c, Synj1, Paxbp1,
4931406G06Rik, Olig2, Ifnar2, Il10rb, A930006K02Rik, Gm49626, Gm49625, Ifnar1, Ifngr2, Tmem50b, Son, Gart, Donson, Gm10785, Mrps6, Slc5a3, Gm49711, Rcan1, Runx1, Setd4, Cbr1, Cbr3, Dop1b, Morc3, ENSMUSG00000116927,
Chaf1b, ENSMUSG00000116947, Sim2, Ripply3, Bace2, Fam3b, Ripk4, C2cd2, Zbtb21, B230307C23Rik, ENSMUSG00000097874, Scaf8, Gm21926, ENSMUSG00000101133, Snx9, Synj2, Serac1, Gtf2h5, Tulp4, Dynlt1a, Dynlt1b, Ezr, Rsph3b, Gm49719, ENSMUSG00000023809,
Mpc1, Sft2d1, 4930506C21Rik, Gm49987, T2, T, Pde10a, 6530411M01Rik, Qki, Prkn, Pacrg, Agpat4, Map3k4, 4732491K20Rik, Mrpl18, Tcp1, Wtap, Sod2, ENSMUSG00000085705, Afdn, Dact2, Gm34510, Smoc2, Thbs2, Wdr27,
1600012H06Rik, Gm5091, Dll1, Psmb1, Tbp, Gm7177, Rgmb, Gm5165, Riok2, Gm53028, Lix1, Ppp2r1a, Gm49761, Zfp677, Zfp54, Zfp52, 9330136K24Rik, Zfp983, ENSMUSG00000117070, Zfp760, Zfp229, Zfp946, Zfp945, Zfp40, Zfp213,
Zfp13, Zscan10, Mmp25, Bicdl2, Cldn6, Gm53023, Pkmyt1, Paqr4, 9530082P21Rik, Kremen2, Flywch1, Gm16275, Flywch2, Srrm2, Elob, Prss41, ENSMUSG00000117488, Prss30, Prss27, Kctd5, Pdpk1, Atp6v0c, Tbc1d24, ENSMUSG00000085185, Ntn3,
Ccnf, Abca3, Abca17, Rnps1, D330041H03Rik, Eci1, E4f1, Mlst8, Caskin1, Rab26, ENSMUSG00000117423, Pkd1, Tsc2, Nthl1, Nherf2, Npw, Zfp598, Syngr3, Noxo1, Gfer, Tbl3, Msrb1, Hs3st6, Meiob, Hagh,
Fahd1, Nme3, Jpt2, Telo2, Unkl, Ube2i, Cacna1h, Sstr5, Sox8, Cerox1, Lmf1, Gng13, Ciao3, Metrn, Fbxl16, Stub1, Rhot2, Wdr90, Rab40c, Pigq, Capn15, 1700022N22Rik, Rab11fip3, Decr2, Nme4,
Pgap6, Axin1, Arhgdig, Fam234a, Neurl1b, ENSMUSG00000118107, Dusp1, Gm50275, Ergic1, Atp6v0e, Bnip1, Kifc5b, Phf1, Cuta, Ggnbp1, Gm50295, Uqcc2, Lemd2, Gm50328, Ilrun, ENSMUSG00000117007, Cpne5, Ppil1, Gm50068, ENSMUSG00000117592,
Mtch1, Gm36199, Tmem217b, Tbc1d22b, Tmem217, Gm28052, Rnf8, ENSMUSG00000098374, ENSMUSG00000117376, Cmtr1, Ccdc167, ENSMUSG00000117434, Mdga1, Zfand3, Gm50019, Btbd9, Gm50240, Glo1, Gm50242, Glp1r, Gm50218, ENSMUSG00000118295, Pde9a, Wdr4, Gm50103,
Ndufv3, Pknox1, ENSMUSG00000093323, Gm50455, Cbs, Sik1, ENSMUSG00000097305, Notch3, Akap8, Wiz, ENSMUSG00000084600, Cyp4f39, Gm50051, Gm50050, Morc2b, Zfp81, Adamts10, H2-T24, H2-T13, 9130008F23Rik, ENSMUSG00000117011, Pla2g7, Slc25a27, Cyp39a1, Rcan2,
Enpp4, Clic5, Runx2, ENSMUSG00000073394, Supt3, Cdc5l, B230354K17Rik, Gm9104, Spats1, Drc5, Tmem151b, Nfkbie, Slc35b2, Slc29a1, Mrpl14, Tmem63b, F630040K05Rik, Gm35692, Gm49805, Vegfa, Rsph9, Mad2l1bp, Polh, Xpo5, Lrrc73,
Tjap1, Dlk2, Abcc10, Zfp318, Crip3, Ptk7, Cul7, Rrp36, Mea1, Klhdc3, Ppp2r5d, Pex6, Gnmt, Pex39, Rpl7l1, Tbcc, Trerf1, Mrps10, Cimip3, AI661453, Taf8, Gm20517, Bysl, Med20, Tomm6,
Tomm6os, Frs3, Gm21981, Tfeb, Mdfi, Foxp4, Treml2, Nfya, Oard1, Apobec2, Unc5cl, Lrfn2, Mocs1, Gm20540, Kif6, Dazl, Plcl2, Tbc1d5, Satb1, ENSMUSG00000103753, Kcnh8, Gm27217, Rab5a, Kat2b, Ebi3,
Fsd1, Mpnd, Ubxn6, Hdgfl2, Plin5, Mydgf, Ticam1, Uhrf1, Kdm4b, Ptprs, Tincr, Safb2, Safb, Micos13, Lonp1, Ranbp3, Nrtn, Dus3l, Rfx2, Mllt1, Gtf2f1, ENSMUSG00000109739, Khsrp, Slc25a23, Crb3,
Tnfsf9, Gm11110, Gpr108, Trip10, Cntnap5c, Fbxl17, Pja2, Man2a1, Rab31, Ppp4r1, ENSMUSG00000117335, Twsg1, Ankrd12, Ddx11, Mtcl1, Gm49937, Rab12, Ptprm, Lama1, Arhgap28, L3mbtl4, Epb41l3, Zbtb14, ENSMUSG00000117069, ENSMUSG00000073374,
Dlgap1, Gm20703, Gm9320, Gm49902, Myl12a, Gm49909, Emilin2, Gm4566, Smchd1, Spdya, Wdr43, ENSMUSG00000117637, Gm15641, Gm49923, Ypel5, Lclat1, Galnt14, Memo1, Dpy30, Spast, Slc30a6, Yipf4, Birc6, Ttc27, Ltbp1,
Rasgrp3, Fam98a, Crim1, ENSMUSG00000117648, Fez2, Strn, Heatr5b, Gpatch11, Cebpzos, Cebpz, Ndufaf7, Qpct, Cdc42ep3, Gm17315, Rmdn2, Hnrnpll, Srsf7, Dhx57, Morn2, Arhgef33, Gm10190, Sos1, Map4k3, ENSMUSG00000054957, Cox7a2l,
Kcng3, Mta3, ENSMUSG00000117611, ENSMUSG00000117446, Gm19696, ENSMUSG00000117393, Zfp36l2, Lrpprc, Ppm1b, 1110020A21Rik, Six3os1, ENSMUSG00000098828, ENSMUSG00000099317, ENSMUSG00000098323, ENSMUSG00000099332, Six2, Srbd1, Epas1, Rhoq, Pigf, Cript, Socs5, Mcfd2, Calm2, ENSMUSG00000117486,
ENSMUSG00000117361, ENSMUSG00000117414, Epcam, Msh2, Kcnk12, Gm50039, Msh6, Fbxo11, Gm26612, 1700116H05Rik, Foxn2, Ppp1r21, Ston1, Gtf2a1l, Nrxn1, Mettl4, 2700099C18Rik, Gm1976, Crem, Gm6225, Bambi, Map3k8, 4833419F23Rik, Gm50096, Jcad,
Zeb1, ENSMUSG00000063087, ENSMUSG00000103138, Arhgap12, Kif5b, ENSMUSG00000117519, Epc1, Mir1893, Gm28529, Rab18, Mkx, ENSMUSG00000117356, Mpp7, Gm18763, Wac, ENSMUSG00000117505, Fzd8, Ccny, Colec12, Usp14, Rock1, Esco1, Abhd3, 4930563E18Rik, Mib1,
Gata6, Rbbp8, Gm50069, ENSMUSG00000097440, Mir1901, Riok3, Rmc1, Npc1, Ankrd29, Lama3, Ttc39c, Gm50063, Osbpl1a, Gm49970, Impact, Ss18, Kctd1, Cdh2, 4921533I20Rik, Dsc2, Dsg2, Gm10269, B4galt6, Trappc8, Rnf125,
Rnf138, Garem1, Klhl14, 4930426D05Rik, Asxl3, Mapre2, ENSMUSG00000086287, Zfp397, Zscan30, Zfp24, Ino80c, Galnt1, Rprd1a, Slc39a6, Elp2, Mocos, Fhod3, ENSMUSG00000054745, Tpgs2, AW554918, Pik3c3, Slc25a46, ENSMUSG00000092124, Sap130, Polr2d,
Gm26533, Wdr33, Lims2, Map3k2, Bin1, ENSMUSG00000097413, Camk4, ENSMUSG00000097710, Stard4, Nrep, Gm10549, Epb41l4a, Gm6052, Apc, Gm10548, Pkd2l2, Fam13b, Wnt8a, Brd8, Kif20a, Fam53c, Kdm3b, Egr1, Hspa9, Ctnna1,
Sil1, Gm50149, Snhg4, Paip2, Gm50163, Spata24, Gm50318, Ecscr, ENSMUSG00000091842, Ube2d2a, ENSMUSG00000100320, Gm41693, Psd2, Nrg2, Pura, Cystm1, Pfdn1, Hbegf, Ankhd1, Sra1, Slc35a4, Apbb3, Tmco6, Ndufa2, Ik,
Pcdhac2, Pcdhgb6, Pcdhga12, Pcdhgc3, Diaph1, Rell2, Fchsd1, Pcdh1, ENSMUSG00000089983, Dele1, 1700086O06Rik, Rnf14, Gnpda1, Ndfip1, Spry4, ENSMUSG00000118257, Fgf1, Arhgap26, Gm15334, Nr3c1, Yipf5, Prelid2, Pou4f3, Ppp2r2b, Stk32a,
Dpysl3, Jakmip2, Myot, Dcp2, ENSMUSG00000118074, Trim36, ENSMUSG00000103616, Ccdc112, ENSMUSG00000046487, Fem1c, Tmed7, Eif1a, Cdo1, Ap3s1, Atg12, Commd10, ENSMUSG00000117588, Sema6a, Dtwd2, Gm16283, Dmxl1, Tnfaip8, ENSMUSG00000086600, Hsd17b4, Srfbp1,
Gm41724, Lox, Snx2, Snx24, Ppic, Prdm6, Cep120, Gramd2b, Phax, Aldh7a1, Marchf3, Prrc1, Slc12a2, Slc27a6, Isoc1, Chsy3, Dctn4, Rbm22, Synpo, Rps14, Ndst1, Tcof1, Arsi, Cdx1, Slc26a2,
ENSMUSG00000093026, Mir378a, Arhgef37, Csnk1a1, Bvht, Pcyox1l, Grpel2, 1500015A07Rik, Ablim3, Sh3tc2, Fbxo38, Spink10, Apcdd1, Gm50128, Napg, Txnl1, Wdr7, St8sia3os, Onecut2, Atp8b1, Nedd4l, Malt1, Zfp532, Sec11c, Gm50119,
Rax, Lman1, Pmaip1, Gnal, Chmp1b, Gm50169, Impa2, Cidea, B430212C06Rik, Tubb6, Afg3l2, Prelid3a, Spire1, Psmg2, Cep76, Ptpn2, Seh1l, Gm26910, Cep192, 4930549G23Rik, Ldlrad4, Rnmt, Mims1, Mc5r, Tcf4,
Ccdc68, 4930503L19Rik, Stard6, Poli, Mex3c, Smad4, Elac1, Me2, Mbd1, Acaa2, ENSMUSG00000088689, Gm23119, Lipg, Smad7, Gm20544, Ctif, Mir6358, Smad2, Ier3ip1, ENSMUSG00000117732, Hdhd2, Katnal2, Ark2c, Ark2n, ENSMUSG00000056682,
A330094K24Rik, Haus1, Atp5f1a, Pstpip2, Setbp1, Adnp2, Rbfa, Naa12, Txnl4a, Slc66a2, Nfatc1, Atp9b, Sall3, Gm27239, Mbp, Zfp236, Gm10524, ENSMUSG00000117888, 2210420H20Rik, 4930445N18Rik, Zfp516, Ptgr3, Zfp407, Cyb5a, Fbxo15,
Timm21, Socs6, Tmx3, Cpt1a, Tesmin, Gal, Ppp6r3, 1810055G02Rik, Gm36608, ENSMUSG00000117739, Kmt5b, Chka, ENSMUSG00000082848, Tcirg1, Ndufs8, Aldh3b2, ENSMUSG00000024869, Gm16312, Nudt8, 4833408A19Rik, Ndufv1, Ankrd13d, Kdm2a, Rhod, A930001C03Rik,
Syt12, 2010003K11Rik, Pcx, Rce1, Top6bl, Sptbn2, Rbm4b, Rbm4, Rbm14, Gm21992, Actn3, Zdhhc24, Dpp3, Peli3, Slc29a2, Brms1, LOC132660285, Cnih2, Rab1b, Klc2, ENSMUSG00000117710, Pacs1, Sf3b2, Gm50203, Eif1ad,
Banf1, Drap1, AI837181, Fosl1, Ctsw, Efemp2, Snx32, Ovol1, ENSMUSG00000117861, Ap5b1, Kat5, Rela, Sipa1, Znrd2, Gm50387, Scyl1, ENSMUSG00000098974, Frmd8, Cdc42ep2, Pola2, Capn1, Mrpl49, Fau, Znhit2, Cdca5,
Zfpl1, Sac3d1, Snx15, Arl2, Atg2a, Map4k2, Sf1, Rasgrp2, Nrxn2, Gm14965, Rps6ka4, Prdx5, Trmt112, Esrra, Catsperz, Kcnk4, Gpr137, Bad, Plcb3, Ppp1r14b, Fkbp2, Vegfb, Dnajc4, Stip1, Naa40,
Rcor2, Mark2, Spindoc, ENSMUSG00000099923, Zfta, Mir6991, Rtn3, Atl3, Lgals12, Plaat5, ENSMUSG00000118280, Slc3a2, Gm25855, Gm25894, ENSMUSG00000108414, Wdr74, Stx5a, Tex54, Nxf1, Tmem179b, Taf6l, Zbtb3, Bscl2, Gng3, Lrrn4cl,
Ubxn1, Uqcc3, Snora57, 1810009A15Rik, Mir5136, Gm49416, Ints5, Ganab, B3gat3, Eml3, Rom1, Mta2, ENSMUSG00000114220, Eef1g, Asrgl1, ENSMUSG00000024658, Incenp, ENSMUSG00000118100, Gm50324, Rab3il1, Fads2, Fads1, Fen1, Tmem258, Myrf,
Syt7, Lrrc10b, Sdhaf2, Cpsf7, Tmem216, Tmem138, Cyb561a3, Ddb1, Tkfc, Pepf, Tmem132a, Tmem109, Ccdc86, Ms4a4d, Stx3, Dtx4, Fam111a, ENSMUSG00000086213, Zfp91, Lpxn, Gm44505, Tle4, ENSMUSG00000090147, Cep78, C130060C02Rik,
Gnaq, ENSMUSG00000117699, Vps13a, ENSMUSG00000046388, Foxb2, Gcnt1, Rfk, Pcsk5, Ostf1, Nmrk1, D030056L22Rik, Zfand5, Gda, 1110059E24Rik, Abhd17b, C330002G04Rik, 2410080I02Rik, Klf9, Smc5, Mamdc2, Ptar1, Tjp2, Fxn, Pabir1, Pip5k1b,
ENSMUSG00000117979, Zng1, Dock8, Kank1, Dmrt1, Dmrt3, Smarca2, Vldlr, Rfx3, D930032P07Rik, Glis3, Slc1a1, Plpp6, Spata6l, Cdc37l1, Ak3, Rcl1, Jak2, Insl6, Rln1, Ric1, A930007I19Rik, Ermp1, Brd10, Gm50373,
Ranbp6, Il33, Gldc, Dkk1, Prkg1, Asah2, Sgms1os1, Minpp1, Gm54639, Papss2, Atad1, Pten, Rnls, Lipo3, Stambpl1, Pank1, Kif20b, Pcgf5, Gm47735, Tnks2, Fgfbp3, Btaf1, A330032B11Rik, ENSMUSG00000092994, Cpeb3,
Kif11, Hhex, Gm38345, Exoc6, Cyp26c1, Cep55, ENSMUSG00000069554, Rbp4, Fra10ac1, Slc35g1, Plce1, Noc3l, Tbc1d12, Pdlim1, Sorbs1, Aldh18a1, Gm27042, Cc2d2b, Ccnj, Zfp518a, Mir8092, Tll2, Tm9sf3, Lcor, Slit1,
Arhgap19, Frat2, Pgam1, Zdhhc16, Exosc1, Hoga1, Zfyve27, Golga7b, Crtac1, Loxl4, Hps1, Gm16244, Cnnm1, Gm47936, ENSMUSG00000092250, Slc25a28, BC037704, Entpd7, Dnmbp, Erlin1, Cwf19l1, Bloc1s2, Sec31b, Ndufb8, Hif1an,
Gm26644, Pax2, Mir6405, 1700039E22Rik, Sema4g, Mrpl43, Twnk, Lzts2, Sfxn3, Lbx1, Gm29594, Poll, Dpcd, Fbxw4, Fgf8, Npm3, Gm15491, Oga, Kcnip2, Hps6, Ldb1, Nolc1, Elovl3, Pitx3, Nfkb2,
4833438C02Rik, Psd, Cuedc2, Slc68a1, Gm24610, Arl3, Sfxn2, Wbp1l, Borcs7, As3mt, Cnnm2, Nt5c2, Ina, Pcgf6, Taf5, Pdcd11, Atp5mk, Neurl1a, ENSMUSG00000118127, Sh3pxd2a, Stn1, Slk, Sfr1, Gsto1, Cfap58,
Xpnpep1, Add3, Mxi1, 4833407H14Rik, Dusp5, Gm50394, Smc3, Gm50402, Rbm20, Pdcd4, Shoc2, Bbip1, Adra2a, Zdhhc6, Vti1a, Tcf7l2, Casp7, Dclre1a, Nhlrc2, Tdrd1, Afap1l2, 4930449E18Rik, Fhip2a, B230217O12Rik, Atrnl1,
1810007D17Rik, Spmip5, Hspa12a, Shtn1, Pdzd8, Emx2os, Rab11fip2, ENSMUSG00000091378, Cacul1, ENSMUSG00000092655, Nanos1, Dennd10, Prdx3, Grk5, Fam171a1, Nmt2, Rpp38, Meig1, Suv39h2, Frmd4a, Bend7, Sephs1, Phyh, Optn, ENSMUSG00000080820,
Camk1d, Sec61a2, ENSMUSG00000085818, Upf2, Proser2, Echdc3, Gata3, ENSMUSG00000025783, Atp5f1c, Kin, Sfmbt2, Gm37975, Rbm17, Gm37881, Fbh1, Pter, Rsu1, Gm13270, Trdmt1, St8sia6, Hacd1, Stam, Stamos, Cacnb2, ENSMUSG00000075525,
Arl5b, Nsun6, Gm13330, ENSMUSG00000086340, Mir7655, Mllt10, Dnajc1, Commd3, Bmi1, Msrb2, Gm13344, 4921504E06Rik, Etl4, Arhgap21, Gm13375, Gm13377, Myo3a, Pdss1, ENSMUSG00000069136, Acbd5, Yme1l1, Mastl, Psd4, Cacna1b, Ehmt1,
Arrdc1, Zmynd19, Dph7, Pnpla7, Mrpl41, Nrarp, Tor4a, Nelfb, Tubb4b, Rnf224, Cysrt1, Ndor1, Tmem203, Tprn, Anapc2, Ssna1, Man1b1, Dpp7, Traf2, Edf1, Rabl6, Fcnaos, Tmem141, Bmyc, Kcnt1,
Camsap1, Ubac1, Nacc2, Tmem250, Lhx3, Qsox2, Gpsm1, Dnlz, ENSMUSG00000086779, Snapc4, Gm13563, Pmpca, Entr1, Inpp5e, Sec16a, 0610009E02Rik, Notch1, Egfl7, Gm20532, Agpat2, Snhg7os, Abo, Surf6, Surf4, Stkld1,
Cacfd1, Vav2, Brd3os, Brd3, Col5a1, ENSMUSG00000085766, Olfm1, Pierce1, Gbgt1, ENSMUSG00000063611, Ralgds, Gtf3c5, ENSMUSG00000078061, Tsc1, Ak8, Spaca9, Ddx31, Gtf3c4, Barhl1, Ttf1, Setx, Ntng2, 6530402F18Rik, Rapgef1, Slc27a4,
Urm1, Odf2, Gle1, Dync2i2, Set, Pkn3, Zdhhc12, Zer1, Endog, Spout1, Kyat1, Lrrc8a, ENSMUSG00000100747, Phyhd1, Nup188, Dolk, Sh3glb2, Miga2, Crat, Ptpa, Ier5l, Cstad, 1700001O22Rik, Ntmt1, Prrx2,
Tor1a, BC005624, Usp20, Fnbp1, Gpr107, D330023K18Rik, Ncs1, Fubp3, Prdm12, Abl1, Gm13427, LOC139307843, Lamc3, Aif1l, Nup214, ENSMUSG00000050592, Pomt1, ENSMUSG00000086216, Uck1, Golga2, Swi5, Dnm1, Ciz1, Bbln, Slc25a25,
Naif1, Eeig1, St6galnac4, St6galnac6, Ak1, Fpgs, Cdk9, Mir2861, Mir3960, 6330409D20Rik, Tor2a, Ttc16, Ptrh1, Stxbp1, ENSMUSG00000085397, Niban2, Gm13523, Slc2a8, Garnl3, Angptl2, Ralgps1, Zbtb34, Zbtb43, Lmx1b, ENSMUSG00000052951,
Mvb12b, Mapkap1, Gapvd1, Fbxw2, Cutal, Phf19, Traf1, Cntrl, Rab14, Gsn, Stom, Ggta1, Dab2ip, Ttll11, Pdcl, Zbtb6, Rabgap1, Zbtb26, Gpr21, Strbp, Crb2, Dennd1a, Lhx2, ENSMUSG00000108210, Psmb7,
ENSMUSG00000083722, Gm44144, Nr6a1, Arpc5l, Golga1, Scai, Kynu, Qtman, Zeb2, Gm13481, Acvr2a, Orc4, Mbd5, Epc2, Kif5c, Lypd6, Rbm43, Rif1, Arl5a, A430018G15Rik, Cacnb4, Stam2, Fmnl2, Arl6ip6, Prpf40a
